# peptidyl-hypusine biosynthetic process

Organism: Canis lupus familiaris
Source: Gene Ontology annotations
Aspect: biological process
Evidence codes: IEA electronic annotation

The modification of peptidyl-lysine to form hypusine, peptidyl-N6-(4-amino-2-hydroxybutyl)-L-lysine, an unusual amino acid synthesized post-translationally.

Genes annotated directly (2):
- DHPS (deoxyhypusine synthase): involved in, IEA
- DOHH (deoxyhypusine hydroxylase): involved in, IEA

Identifier: GO:0008612
Synonyms: hypusine anabolism; hypusine anabolism from peptidyl-lysine; hypusine biosynthesis; hypusine biosynthetic process; hypusine biosynthetic process from peptidyl-lysine; hypusine formation
Parent terms: is a biosynthetic process; is a protein maturation
